microRNA set: ureteric bud elongation (GO:0060677)
Species: Mus musculus
Database: miEAA, GO Annotations indirect mature

microRNAs (1):
mmu-miR-802-5p
